# transition metal ion transport

Organism: Arabidopsis thaliana
Source: Gene Ontology annotations
Aspect: biological process
Evidence codes: IMP mutant phenotype

The directed movement of transition metal ions into, out of or within a cell, or between cells, by means of some agent such as a transporter or pore. A transition metal is an element whose atom has an incomplete d-subshell of extranuclear electrons, or which gives rise to a cation or cations with an incomplete d-subshell. Transition metals often have more than one valency state. Biologically relevant transition metals include vanadium, manganese, iron, copper, cobalt, nickel, molybdenum and silver.

Genes annotated directly (1):
- IREG2 (iron regulated 2): acts upstream of or within, IMP PMID:16790430

Further genes annotated to more specific terms (106):
- ABCI1 (non-intrinsic ABC protein 10)
- ABCI4 (Cytochrome C assembly protein)
- ABCI5 (Cytochrome C assembly protein)
- AT1G02260 (Divalent ion symporter)
- AT1G07025 (Mitochondrial substrate carrier family protein)
- AT1G07030 (Mitochondrial substrate carrier family protein)
- AT1G18910 (zinc ion binding protein)
- AT1G21140 (Vacuolar iron transporter (VIT) family protein)
- AT1G25520 (Uncharacterized protein family (UPF0016))
- AT1G51610 (Cation efflux family protein)
- AT1G53030 (Cytochrome C oxidase copper chaperone (COX17))
- AT1G64150 (Uncharacterized protein family (UPF0016))
- AT1G68650 (Uncharacterized protein family (UPF0016))
- AT1G74770 (zinc ion binding protein)
- AT1G76800 (Vacuolar iron transporter (VIT) family protein)
- AT2G04620 (zinc transporter-like protein)
- AT2G07768 (Cytochrome C assembly protein)
- AT2G07783 (miscRNA)
- AT2G30160 (Mitochondrial substrate carrier family protein)
- AT2G48020 (Major facilitator superfamily protein)
- AT3G12100 (Cation efflux family protein)
- AT3G20870 (ZIP metal ion transporter family)
- AT3G25190 (Vacuolar iron transporter (VIT) family protein)
- AT3G43630 (Vacuolar iron transporter (VIT) family protein)
- AT3G43660 (Vacuolar iron transporter (VIT) family protein)
- AT3G58060 (Cation efflux family protein)
- AT4G13590 (Uncharacterized protein family (UPF0016))
- AT4G27850 (Glycine-rich protein family)
- AT4G27870 (Vacuolar iron transporter (VIT) family protein)
- AT4G31040 (CemA-like proton extrusion protein-like protein)
- AT5G36290 (Uncharacterized protein family (UPF0016))
- AtMT4a (plant EC metallothionein family protein)
- AtMT4b (Plant EC metallothionein-like protein, family 15)
- CAX9 (cation exchanger 9)
- ccb206
- ccmFN1 (cytochrome c biogenesis FN1)
- CCMFN2
- COPT1 (copper transporter 1)
- COPT2 (copper transporter 2)
- COPT3 (copper transporter 3)
- COPT4 (copper transporter 4)
- COPT5 (copper transporter 5)
- COPT6 (Ctr copper transporter family)
- DTX1 (MATE efflux family protein)
- ECA3 (endoplasmic reticulum-type calcium-transporting ATPase 3)
- EIN2 (NRAMP metal ion transporter family protein)
- FER1 (ferretin 1)
- FER2 (ferritin 2)
- FER3 (ferritin 3)
- FER4 (ferritin 4)
- FRD3 (MATE efflux family protein)
- FRO1
- FRO2 (ferric reduction oxidase 2)
- FRO3 (ferric reduction oxidase 3)
- FRO4 (ferric reduction oxidase 4)
- FRO5 (ferric reduction oxidase 5)
- FRO6 (ferric reduction oxidase 6)
- FRO7 (ferric reduction oxidase 7)
- FRO8 (ferric reduction oxidase 8)
- HMA1 (heavy metal atpase 1)
- HMA2 (heavy metal atpase 2)
- HMA4 (heavy metal atpase 4)
- HMA5 (heavy metal atpase 5)
- IAR1 (ZIP metal ion transporter family)
- IREG1 (iron regulated 1)
- IREG3 (iron-regulated protein 3)
- IRT1 (iron-regulated transporter 1)
- IRT2 (iron regulated transporter 2)
- IRT3 (iron regulated transporter 3)
- MEB1 (vacuolar iron transporter (VIT) family protein)
- MEB2 (Vacuolar iron transporter (VIT) family protein)
- Mfl1 (Mitochondrial substrate carrier family protein)
- MHX (magnesium/proton exchanger)
- MTM1
- MTP11 (Cation efflux family protein)
- MTPA1 (Cation efflux family protein)
- MTPA2 (metal tolerance protein A2)
- MTPB1 (metal tolerance protein B1)
- NRAMP1 (natural resistance-associated macrophage protein 1)
- NRAMP2 (NRAMP metal ion transporter 2)
- NRAMP3 (natural resistance-associated macrophage protein 3)
- NRAMP4 (natural resistance associated macrophage protein 4)
- NRAMP5 (NRAMP metal ion transporter family protein)
- NRAMP6 (NRAMP metal ion transporter 6)
- OPT3 (oligopeptide transporter)
- PAA1
- PAA2
- PEN3
- RAN1 (copper-exporting ATPase / responsive-to-antagonist 1 / copper-transporting ATPase (RAN1))
- TIC21 (translocon at inner membrane of chloroplasts 21)
- VIT1 (vacuolar iron transporter 1)
- YSL4 (YELLOW STRIPE like 4)
- YSL6 (YELLOW STRIPE like 6)
- ZAT (zinc transporter)
- ZIP1 (zinc transporter 1 precursor)
- ZIP10 (zinc transporter 10 precursor)
- ZIP11 (zinc transporter 11 precursor)
- ZIP12 (zinc transporter 12 precursor)
- ZIP2 (ZRT/IRT-like protein 2)
- ZIP3 (zinc transporter 3 precursor)
- ZIP4
- ZIP5 (zinc transporter 5 precursor)
- ZIP6 (ZIP metal ion transporter family)
- ZIP7 (zinc transporter 7 precursor)
- ZIP8 (miscRNA)
- ZIP9 (ZIP metal ion transporter family)

Identifier: GO:0000041
Synonyms: transition metal transport
Parent terms: is a metal ion transport
Child terms with annotated genes: cobalt ion transport (2); copper ion transport (13); iron ion transport (56); manganese ion transport (27); zinc ion transport (31); nickel cation transport (2); cadmium ion transport (11)
